# rhombomere 3 lateral wall

Organism: Mus musculus
Source: Alliance of Genome Resources curated wild-type expression
Aspect: anatomical structure

Genes expressed here (3):
- Cyp26b1 (cytochrome P450, family 26, subfamily b, polypeptide 1): (TS16, RNA in situ) PMID:11520679
- Celsr2 (cadherin, EGF LAG seven-pass G-type receptor 2): (TS15, RNA in situ) PMID:11677057
- Crabp1 (cellular retinoic acid binding protein I): (TS15, RNA in situ) PMID:8287791

Identifier: EMAPA:16490
Parent terms: is a rhombomere lateral wall; part of rhombomere 3
